Organism: Mus musculus
Source: miEAA, miRTarBase mature

microRNAs (1):
mmu-miR-672-5p

microRNA set: Sgo1
